Organism: Homo sapiens
Source: GTRD 20.06 (part 6 of 18)
Method: at least one ChIP-seq meta-cluster of the factor in the promoter, -1000 to +100 bp from the transcription start site

Bound genes, continued:
MIR941-4, RASA1, PCP4, PSORS1C1, RN7SL300P, ENSG00000227487, EIF4A1P7, ENSG00000274551, DMC1, TRMT5, XNDC1N, TUBB, WNT3A, KLHL42, ENSG00000270852, SIRT5, ENSG00000222589, OAZ2, ENSG00000259996, LPCAT1, DICER1-AS1, RNU6-1267P, SLC25A5P1, PPP3CB-AS1, ENSG00000220695,
GPR37L1, LOC101927605, AL033379.1, TACR2, EYA4, ENOX1, RN7SL516P, SNX19P4, C8orf33, SNORA63E, ENSG00000244310, AP002439.1, NEURL4, LINC02013, LINC02951, AC016751.1, ENSG00000282946, RPL26P12, IGHV3-54, MIR3163, ENSG00000255422, ABCC1, RPS26P12, ENSG00000249264, ENSG00000256552,
ENSG00000258531, OR6K2, WDR43, CADPS2, GNA14-AS1, AWAT1, MIR103A2, SIT1, ZNF3, ILDR1, FMO4, JTB-DT, ENSG00000227203, PRSS56, LY9, ENSG00000249334, DENND3, PLBD1-AS1, AP1S1, SIRT1, KIAA0232, PLEKHB1, RNU6-371P, EPM2A, AC093725.1,
PTMS, USP39, AL645941.3, PTPN1, AL353804.2, RTL1, EFCAB10, RNU6-754P, TENT2, TRIM16, ENSG00000229498, ENSG00000257477, LOC124901122, ENSG00000219797, KRTCAP2, NDUFV3, ALMS1-IT1, AC009558.2, RNU6-243P, MIR4505, ENSG00000272508, RHEBL1, ANKRD18B, PRORP, ENSG00000227482,
TRMT11, RNA5SP385, ENSG00000234647, ENSG00000219027, ENSG00000213579, AL451049.1, TFAP2A, LINC01724, DNAJB9, PHF21B, AC105094.1, SLC7A11-AS1, ZNF485, ENSG00000268581, ENSG00000270111, GTF3C3, ZNF514, LINC01276, PFKM, UNKL-AS1, RNU4-22P, MRPL57P3, OR5BJ1P, ZNF649-AS1, AP000470.1,
NF1P5, ENSG00000275011, MTCO2P24, ADRB1, AL008626.1, LOC124900444, VWF, SAPCD2P2, ACRV1, IARS2, ENSG00000277227, ENSG00000267337, RAPGEFL1, GABRA5, ENSG00000281039, RPS26P22, ANKRD33BP1, DNAAF1, HMGB1, GPHN, NDRG1, CLDN10, AC092068.1, LOC100420424, AC004542.2,
PKP4-AS1, AP000547.3, INO80D, RPS7P1, USP3, ENSG00000249649, MARK2P19, AC010536.2, JAK3, FCER1G, ANKRD33BP9, TMEM78, ANP32A, ENSG00000184523, ENSG00000258960, RNU6-461P, MIR4258, WIPF3, ENSG00000244198, XPO4, SPART, AC016597.2, OR2M2, ENSG00000270188, WDR11,
RN7SKP39, ZNF93, IL1A, TMEM25, USP9X, ENSG00000253395, ZDHHC20P3, AL133243.1, AC073896.5, TOMM40, NPIPB4, ENSG00000274813, RN7SKP83, ATG4C, ENSG00000253271, ENSG00000260624, TAPT1, RELT, ENSG00000249084, INHBA, LINC00305, NRG3, AC013472.2, AC073409.1, LOC124904695,
PPIAP28, FAM13B, MAPK6, C10orf62, MRPS31, GGCT, CHRNB2, SELENOP, ENSG00000230438, ASB1, BX322557.1, ZNF468, TAS2R46, BOLA3, SLC9A3, OR5AK2, CTAGE12P, RNU6-198P, RNU6-1032P, TUBA3GP, SORCS3, RN7SL531P, AC024941.1, ENSG00000230030, TPH1,
OSBP, AC004854.2, RNU6-838P, GUCY1B2, RPL31P29, SF3B2, CELF5, AGGF1, ENSG00000253535, WDR4, AC090971.5, ENSG00000279676, ENSG00000213650, ENSG00000258900, TBILA, EXD2, LOC100131496, HMGB3P29, ENSG00000279713, CTNNA2, CFTR-AS1, ENSG00000278330, CLCF1, RPL7P45, STRADA,
ENSG00000280088, LINC02530, RNU6-960P, RPS11P5, RNF181, ENSG00000242152, HOXC5, AL031665.2, KMT2B, NAMPTP1, ENSG00000213987, ENSG00000260352, ACAT1, UGDH, LINC02314, ENSG00000176124, ENSG00000218125, AC079801.1, PIDD1, ADAMTS9, AP001267.4, LOC105369736, RNF31, MIR26A2, NUDT8,
ENSG00000240048, STAM-DT, ENSG00000278924, RNU6-843P, LOC105379342, SULT1D1P, NORAD, FASTKD4, GALC, ENSG00000259859, CALHM2, TRAV8-3, ENSG00000254500, LOC100506929, SNORD46, AC096642.1, DIPK2A, RANBP2, ENSG00000258611, KCNK15, NCBP1, LINC02122, ENSG00000199975, IGKV3OR22-2, TSPAN6,
RAB5C, PRCD, HYAL2, CSNK1A1, ENSG00000263146, MTRF1LP1, ANO2, ENSG00000277119, HOXB3, ENSG00000269032, ENSG00000266718, FAAP24, ENSG00000157306, ENSG00000233877, DYNLT5, CERS3, LRRC14B, AC074050.3, DAP, OR4K2, NTN3, MIOS, SPAG5, PNCK, AP003692.1,
LCMT1, ENSG00000267140, ENSG00000176378, AC026347.1, AK6P2, TBC1D21, ZNF513, DUSP21, ENSG00000213703, KRTAP10-12, AC144450.1, H2BC18, APC2, OR51H2P, ENSG00000279619, ENSG00000250662, KLHL35, ENSG00000254569, CRYBG3, C19orf85, MIR193B, RIMBP2, DUX4L17, ENSG00000257545, C1orf56,
ENSG00000258425, COL23A1, LOC103344931, MRRF, LRRK1, ZNF473, NEUROD4, ENSG00000253135, VWA8-AS1, LINC00868, AC021351.1, SAFB, FAM163A, TTLL11, TSPOAP1, CCNT1, CPSF3, RNU1-1, RPS12P20, TRBV9, RPGRIP1, ENSG00000232098, ENSG00000226968, FGD5P1, DYNC1I2,
LINC00926, ENSG00000266256, AC012485.2, THEMIS2, ARFGEF1, PRUNE2, IGLV3-22, GOLGA6L25, ENSG00000261265, NPTN-IT1, GCC1, RNU2-37P, AC023115.1, DHFR, LRP10, ENSG00000254192, CLEC4GP1, ART1, MIR4656, CCDC181, SNRPD1, ENSG00000227671, ANO4, RPS15AP35, SDC4,
FBXO22, AL353708.3, OTOGL, CREB3, ENSG00000226954, EIF4A2, ENSG00000259246, UNCX, CUL1, TIMP4, PHF20L1, IRX4-DT, FHDC1, TOR1AIP1, RN7SL790P, AIF1L, ENSG00000213277, AL031663.3, ZNF350, C11orf16, ENSG00000279025, ENSG00000227138, AC073263.2, LINC02603, DNAJB14,
TBC1D30, SLC5A10, ENSG00000273512, TNIK, TP53TG5, IGLV1-40, BARHL2, AC008608.2, ENSG00000260317, AC007879.4, RPL7L1P8, ENSG00000255365, ENSG00000203441, ENSG00000223513, CLMB, AL645608.1, AL139142.1, RNASEK, AF131216.4, MARS1, SMAP2, GNB4, PIK3CDP1, ADAMTS12, ENSG00000269460,
SLC44A2, PTPRB, ENSG00000229532, GNA15, ENSG00000260328, ENSG00000262678, ENSG00000269095, PIEZO1, ENSG00000271222, RNA5SP457, MAN1C1, ENSG00000182912, ZNF19, COXFA4P4, HEATR4, PPIAP63, TMEM39A, ATAD3C, AC008080.3, MIR2278, SARM1, ENSG00000278912, LINC01352, TEX15, ACSS2,
GJB3, NBPF26, GALNT4, MANEA-DT, AL109954.2, ENSG00000260650, ENSG00000237494, LINC01128, RNU6-331P, NRGN, TSR2, RIOK1, CRIP2, LARS2, ENSG00000250750, RASL10B, ALG1L11P, USP33, RNA5SP487, LOC105373888, RN7SL299P, RBM28, RPS3AP4, MACIR, AC004160.1,
ENSG00000269253, ZNF891, RNU6-858P, ENSG00000256007, RNU1-93P, AP001978.1, KALRN, RNU6-117P, PTPRT, MSH4, LOC100420801, ENSG00000257159, RHOC, ENSG00000279118, ENSG00000279930, SEPTIN4, LINC02048, LOC107984588, ENSG00000278681, RNA5SP164, RNA5SP359, ABCC13, REN, RPS3P1, ZMYM1,
CIMIP5, HNRNPA3P17, ENSG00000232105, DHX37, RNA5SP42, RNU7-74P, KAZN-AS1, SNORD114-1, LOC100419512, AL691426.1, AP002358.1, RHNO1, GARIN2, LINC02862, AL928596.1, CCDC14, RNU6-75P, GPN1, ENSG00000227742, SIGLEC17P, RPL23AP89, S100A12, ANO3, ENSG00000253800, PCSK7,
C8orf34, AKAP19, ENSG00000280302, RPS4XP17, RPL21P125, ELMOD2, AC104083.1, RPS27AP3, ENSG00000241067, ENSG00000270149, RPL23AP7, VPS26C, PLBD2, FAM86B2, LIG4, NECAP1, ENSG00000187172, SPIN2B, CD8A, PCDH9-AS1, ENSG00000250857, Z99943.1, KIAA2012-AS1, CCNB3, AL136298.1,
G6PD, AC018752.1, AC097065.2, AP4B1, ZGPAT, RN7SL655P, ENSG00000243491, RNF157-AS1, RNU1-75P, FAM186A, CFAP58-DT, PAPOLA, LTBP2, RPL6P19, THAP8, PRRT3-AS1, SLC35D3, PAFAH1B1, LOC391741, AC129915.3, LOC100420226, ZNF165, ENSG00000187536, DAGLA, MTCO2P16,
IGHV7-34-1, MCTS2, ENSG00000252011, ENSG00000230477, ENSG00000280254, RNU1-78P, ZNF682, AL356055.1, ASB7, AC136475.8, ENSG00000220412, AL352977.2, ENSG00000217408, ENSG00000267779, ENSG00000212829, RNF14P4, ENSG00000249973, MIR3657, RNU6-743P, PFKFB3, MIR944, AP000721.2, LINC03109, AGR2, ENSG00000279679,
AP003170.3, C6orf141, ENSG00000267587, ENSG00000236307, ZC2HC1A, ENSG00000250422, ENSG00000255144, CLUH, RSAD1, S100Z, NAB1, GNE, ENSG00000225193, SANBR, PPP1R37, THAP12P10, MIR32, CALHM4, SNRPN, AC104564.2, ENSG00000246250, LINC02679, MIR378C, AL662889.1, MYOC,
SLC52A3, ENSG00000265815, LOC124903809, TEX36, ENSG00000225981, HNRNPA3P10, ENSG00000240103, EIF2AK4, DYNAPP2, AC087749.2, ENSG00000269026, BRICD5, FRG2C, TSLIG3B, XRRA1, RN7SL865P, PAX2, AP003117.2, ENSG00000183929, OR52A1, NECTIN2P1, ANKRD26, THAP9-AS1, HAUS6, OTULIN,
TLE6, AC012467.1, POU5F1, ENSG00000236703, EIF3H, RNU6-157P, THBS4-AS1, AC084781.2, DIAPH1, EGR3, MIR1251, ENSG00000282278, C17orf113, AL133406.3, IGSF10, LOC390251, ENSG00000215158, OR8K5, ZNF419, ZC3HC1, PLSCR5-AS1, WFDC2, AC009133.3, RNU6-403P, SLC13A3,
ENSG00000270876, PARP11, LMNTD2, HOXA13, ACMSD, MFSD2B, RN7SKP16, RNA5SP216, RNU6-1155P, OPLAH, CTBS, SLC28A1, ELOVL4, MIR3976HG, RN7SL116P, AC046130.1, RPS29P14, RN7SKP278, AASDH, RNU7-141P, RPL21P6, AC026471.3, ENSG00000250573, HIPK1, UBAP1,
AC012070.1, ENSG00000242588, AC104779.1, ENSG00000261582, SYNPO2L, AL139807.1, RNY3P4, NOP10, AP000753.1, ENSG00000233998, EEF1A2, ACD, AC099681.2, RBFA, GDAP2, CLCA2, ENSG00000258038, MAPK12, PMAIP1, ENSG00000280367, SOCS1, E4F1, VTA1P1, RNASE8, RNU6-105P,
LINC01310, ENSG00000279611, U2AF2, FAM20C, ENSG00000256804, ERC2, AC040169.3, CDKN1A, SLC19A4P, RNY3P9, SCAMP4, CPQ, AC005632.3, AL161668.1, AL133520.1, AC010974.1, AC023866.2, AC083864.1, MSH5, PIGG, RAPGEF4, OR8I2, MIR3927, CYP3A51P, SULT1C4,
AC084398.2, ETV2, ENSG00000267333, RNU4-55P, TIGD7, RNA5SP440, ENSG00000277426, MIR4259, COL28A1, OTOP2, AL354861.3, LOC124902572, MEIS1-AS2, CFAP77, ACRBP, ENSG00000267059, LGALS14, FGD1, ENSG00000249212, DHX40, ACOX1, ENSG00000241946, KDM2B, ENSG00000257580, ENSG00000231566,
AC112219.2, ETV4, RNU6-992P, ENSG00000180019, ST3GAL4, ENSG00000170089, LOC645405, TMEM232, IGLVIV-53, ENSG00000274547, ENSG00000230781, RPL18P11, ENSG00000279488, SLC40A1, AL008721.2, ENSG00000266981, AC022784.3, ENSG00000279936, LOC107986494, LOC124904151, ENSG00000253691, SYT14, LOC124900269, LOC100132524, ACTG1P16,
ARPC5L, KLHL4, GAPDH, RPL35AP4, RNU6-533P, OGT, ENSG00000280221, ENSG00000177337, POLD2, HCG15, NTM, SLC7A4, ZSCAN16, ENSG00000250330, AC244250.1, MCRS1, MOAP1, RALGPS1, MIR1302-5, LYPLAL1-DT, RNA5SP390, ENSG00000215351, EFNB2, DENND2D, TPTEP1,
TBC1D25, RNU5F-6P, UCN2, ENSG00000279432, AFF1, HNRNPA1P34, AC097478.2, PLIN4, DORIP1, AC106798.1, RNF166, FGL1, RNU6-294P, FAM181B, AP000431.2, RN7SL681P, RNU6-789P, ENSG00000226147, ENSG00000235108, ENSG00000230024, SNORD116-28, DRAM1, ENSG00000243593, INPP5E, MTMR4,
ENSG00000235785, OMD, CEBPB, RBM11, ENSG00000279035, PDE6H, HRH1, SNORD3J, AL133410.2, ENSG00000280351, ENSG00000255672, STARD4, ELOA, PCDHGA1, USP38, E2F1, LOC105371773, ENSG00000278893, ENSG00000197943, RNA5SP446, MYC, CDC42EP5, AC025773.1, ENSG00000271657, GRIA4,
MIR7852, AC009166.1, OR13J1, DNAJC18, FAM110D, MTND4LP25, KDM4A, DIO3OS, MIR4514, SLC6A3, PRDX2, ENSG00000279374, MAPK9-DT, PCDHA2, DCAF10, REM1, MIR548AO, AL449043.1, GPR75-ASB3, RN7SL753P, ENSG00000235810, AC079203.2, RPL13AP19, SNORA41, RN7SL482P,
ENSG00000227330, ENSG00000260729, CASD1, AC000035.1, LINC01471, PRM1, MAP2K4P1, NOTCH2NLA, AC005329.2, NCF2, TELO2, RNU6-1283P, ENSG00000186743, RN7SL473P, ENSG00000224220, RNA5SP47, SPINK9, ENSG00000283519, DDX51, MIR4787, TSPAN18, H2AC15, ENSG00000274468, H1-1, TIGD4,
GAL3ST4, SMIM30, SNORD114-23, AL021707.5, GAL, LOC124903255, LINC01159, C6orf163, MARVELD2, LOC105376070, ENSG00000261395, ENSG00000236539, CCL28, RNU4ATAC17P, AC023300.1, KCNE4, RNF40, ABLIM1, TBX21, ENSG00000282840, LRRCC1, GRSF1, LOC107987142, RPL23AP5, GLULP1,
ENSG00000232498, ADCY4, SIDT2, AL162171.3, CENPI, RNU6-48P, GLT8D1, ARHGAP17, TMEM156, ENSG00000263020, BMP10, SSX2IP, ENSG00000240652, ZEB1-AS1, AL513314.1, AC113194.1, ENSG00000270577, GPR199P, ENSG00000219507, ENSG00000228209, LDHBP3, ARFGAP1, IL6R-AS1, IGHV1-17, AC006213.2,
JAM2, LIPE, PTOV1P1, AC073626.1, ENSG00000231187, RNU2-35P, NELFB, ENSG00000259136, RTEL1-TNFRSF6B, MINK1, MEF2A, ENSG00000230739, AC100791.1, AC022613.3, ENSG00000249930, AC245060.2, ENSG00000225487, RSPH9, ENSG00000272601, AL138999.1, PHC3, ENSG00000255166, PHB1, ENSG00000266283, RPL19P4,
NUCKS1, PSMA7, SCGB1A1, Vault-3, RNU6-343P, AC068058.1, ENSG00000164616, RBM15, AC124303.1, MTCO3P23, LINC00707, GATA3-AS1, IGHV3-21, PCDHB5, SGK2, AC126773.3, ENSG00000276233, ENSG00000228806, ENSG00000250341, ENSG00000282432, PCDHB4, ENSG00000227556, RRM1, ENSG00000212395, SERPINB7,
AMBN, RPS15AP27, ARHGAP26, VPS16, ENSG00000279798, ENSG00000226074, ENSG00000253319, PES1P2, AC079907.1, GYPC, AC006974.1, RN7SKP128, SCARNA13, ENSG00000276637, MIR1276, ENSG00000205449, ENSG00000256843, LOC105375781, AMIGO1, RNU6-853P, AMZ2P1, KBTBD13, ENSG00000106540, RPL37P7, ENSG00000259372,
PDXDC2P, DNAJB5, ENSG00000236060, THEM4, AC012306.2, FBXL17, ENSG00000260410, ENSG00000259493, AC004381.1, ENSG00000218428, C6orf136, IL10RA, AC006017.1, LOC100288172, RNA5SP68, ATAD2B, POLR2E, PTCH1, LOC158434, RNU4-10P, ENSG00000231124, AP003354.1, AC122136.1, ENSG00000264860, STRADB,
FCRL5, NLRC3, ENSG00000232090, ASB8, OBI1, RNU6-547P, TMEM202, DMRTC2, ENSG00000260714, LOC124903615, LOC105369306, AC097451.1, AC084809.1, CNDP2, SMDT1, RAN, ENSG00000260007, TRAK2, AP002807.1, ENSG00000257497, AC003092.2, AC079943.1, LOC105374171, G2E3P1, NDUFV1-DT,
DENND11, MSH2, WWOX-AS2, ENSG00000215720, ENSG00000254957, TMEM200A, RAET1E, RAET1G, POLR1G, AL138767.2, AP001269.4, PVR, RPS4XP7, DCXR, AA06, RNA5SP184, ENSG00000273062, TBPL2, OXSR1, RNU4ATAC9P, MLANA, MFF, WDR3, CASP2, CCDC110,
ASRGL1, ENSG00000228262, ENSG00000237453, ENSG00000248517, SNHG3, ENSG00000255270, WDR41, DESI1, ENSG00000251162, MPHOSPH8, PRSS58, NDOR1, AC011611.2, AC099343.2, ENSG00000213816, RNA5SP417, AC068385.1, RNU6-360P, LTBP3, PISD, ENSG00000277324, PIGF, WDR5B-DT, RNU6-912P, RNU1-23P,
DNM3-IT1, SLC75A1, AC024361.3, GPR176, MIR551A, RPL37A, RBBP4P2, EML6, STARD10, PNMA2, ENSG00000272145, OR8X1P, AC007686.3, TRGV11, RNU6-904P, AC068987.3, AC233992.1, AC055736.1, AC091045.1, RRS1, ASTN2, ENSG00000255125, ENSG00000258476, ANKRD11-DT, PTBP1,
ENSG00000224808, ENSG00000271349, RPF2P1, CTAGE13P, ERCC1, IL25, FAM162A, AC100791.3, AC027237.4, NDUFA9, RPL21P131, ENSG00000270604, KANTR, BBC3, DCAF4L1, TDP1, RER1, ENSG00000238286, LOC100419318, AC090503.2, MEIKIN, AC012557.2, LINC00575, RN7SL525P, CEP85L,
ENSG00000226243, Vault, LINC01163, LOC100131939, LINC02269, SPICP3, AL512306.3, AC010487.3, VANGL1, ENSG00000225406, VNN2, CROCC2, ZSCAN16-AS1, SLC25A3P1, ENSG00000224829, ENSG00000234071, LOC100507053, ENSG00000204055, DDX5, AC092567.1, OR13G1, JMJD4, RNU4-86P, ENSG00000241305, RPS3P5,
ENSG00000222974, ENGASE, LINC02482, AL135787.1, AC008760.2, CELF3, PCSK6-AS1, PAXIP1-DT, ENSG00000231905, ENSG00000201600, LINC01507, ENSG00000255040, LOC100419092, R3HCC1L, ARIH2OS, LOC100533631, SLC30A7, ATP1A3, MIR8066, PSD3, ENSG00000251292, GRHL3, ALG8, NXNL1, LINC02853,
SSC5D, FETUB, MT-TY, MXD3, GRM4, GRB14, CALML5, MRPS17P5, TNFRSF9, LINC00523, ZNF735, RN7SL535P, SRMS, ENSG00000279016, PTX3, RPL23AP74, ENSG00000248745, ENSG00000230617, RN7SL334P, PIRT, GEMIN4, AC022679.2, RPL17P7, MIR5694, SPRY2,
AL157371.1, RPS11, CHST1, ENSG00000231942, ZNF603P, ENSG00000230796, LOC124900275, RPS8, SLC10A2, ENSG00000200091, ENSG00000188646, ENSG00000242960, ENSG00000261130, ENSG00000276718, AC093904.1, ENSG00000279201, CDH4-AS1, AC015802.5, GOLGA2P11, RNVU1-2A, FANCM, AC011516.1, RSKR, GABRG3, RNA5SP190,
LINC01393, IVNS1ABP, TSR3, ZNF541, AC074050.2, HTR2A, ENSG00000227946, AP005137.1, LINC02199, ENSG00000231294, PLXNA1, UGT2B17, RNA5SP360, ABCE1, KAAG1, FMN2, PRICKLE3, RNU7-93P, ENSG00000253182, FRAS1, TGFB3, AC019197.1, SLC6A20, LONP2, RPS6P15,
ENSG00000235994, PPP1R12A, ENSG00000254456, ENSG00000225407, ARHGEF7, MYBPC3, RPL21P42, CASQ1, CLNK, ENSG00000227068, KCNS3, SULT2A1, WDR73, AP005131.1, AC093388.1, RNU6ATAC20P, RIMS4, TMEM130, HSP90B2P, MIR1245A, CASP3, ACOT8, ZNF248, IGLV3-6, ENSG00000258552,
LINGO1, LOC401957, ENSG00000254313, PLXNA4, AL513164.1, LINC03152, LINC01015, MIR3161, LOC107986777, VPS13A, RN7SL570P, LOC124900366, DMXL2, RNA5SP373, OSCAR, UFL1, AC135050.5, CCDC200, KRTAP19-3, RNU6-778P, MIR4714, AP001160.2, ENSG00000260441, HNRNPDL, RPL4P5,
MNT, U7, MTMR3, AC104564.4, DTL, ELK1P1, LINC02174, LOC124906350, ENSG00000251032, ENSG00000213755, ENSG00000234695, ENSG00000230570, ENSG00000204183, RNA5SP309, LNCEGFL7OS, RLIG1, KCNK3, ENSG00000214045, LY6G6D, TNFSF13B, LINC00379, LOC100419668, CD99L2, EIF2AP1, AC069023.1,
LINC01020, ERCC2, ARHGAP31-AS1, C9orf153, FYTTD1, R3HCC1, ENSG00000232663, ENSG00000174930, RNA5SP484, CASK, SLC10A7, CDC37L1, AC092802.2, BCL2L13, CNTN6, DZIP1, LOC124900313, AC018552.3, ENSG00000228962, AC036101.1, ENSG00000224337, EEF1B2P2, ENSG00000258541, ENSG00000260990, UCHL1-DT,
AC016252.1, NEFL, ENSG00000278883, TAF7, ENSG00000213561, CORT, ENSG00000214288, NAA25, AAAS, PHTF1, RPS16P1, LINC01589, LIFR-AS1, ENSG00000270890, ENSG00000282501, RBM39P1, ENSG00000261226, ALDH1A2, ARV1, NOS2P3, MIR27B, AC007378.1, CPSF6P1, USP7P1, ENSG00000223282,
C1QL4, KIF13A, LOC100130268, MSC, SLC12A5, RHBDL3, ENSG00000280359, LINC01628, AC007687.1, LRRC31, FCAR, PIGO, LINC01720, AC009097.2, RNA5SP476, ENSG00000271741, ENSG00000229642, ENSG00000237947, PLA2G12A, RPRD1A, RPL12P12, ENSG00000276805, AC004466.2, MSLNL, PAICS,
ENSG00000276309, KANSL1, RNU6-398P, AC127459.1, LOC102546299, AC004231.3, TMEM107, AC005304.1, HMX1, TSHZ2, AC007922.3, BZW1, LNX2, LOC124904478, APCDD1L-DT, PRSS3, RPL3P6, ENSG00000283057, MRPL12, VWA2, ENSG00000213368, TRBV13, MASCRNA, SERPIND1, ENSG00000259280,
ENSG00000231728, LOC100506274, STX17, RNU6-460P, AL161725.2, ENSG00000278954, HCFC2P1, MIR4644, TRBV11-1, TRAJ27, RPL7AP47, RN7SL148P, ENSG00000214195, RPL23AP48, LINC01210, ZNF849P, ENSG00000262400, MTCO3P38, PIGR, RNU6-71P, WDR36, PCDHGC3, COPB1, SNORD61, ENSG00000224936,
EBF2, ANKRD22, ENSG00000236538, ENSG00000271238, CHCHD2P1, AC114776.1, AC139887.1, SCMH1, AC003973.1, NUP214, AL139349.1, AC024084.1, RPL7L1P12, RPS6KA2-IT1, ENSG00000228201, BCL7B, LINC00391, ENSG00000215811, PON1, GAD1, VWA8P1, ENSG00000231980, LINC02032, EHMT2-AS1, EPHB6,
SLC27A3, AC009495.2, DLG5, UBD, ENSG00000225777, OR2G6, ENSG00000250315, PXMP4, AC004233.3, RNF122, PLPP1, AL390718.1, FUT7, IGHJ3P, TRPV1, RNY3P1, RNA5SP138, B3GALT6, DDX10P1, PROX2, CYP19A1, SCARNA11, HMGB3P18, ENSG00000214883, PSMD1,
CHRNA9, ENSG00000232874, ENSG00000260173, TSSK6, PCDHGC4, ENSG00000224192, GJD4-AS1, ISOC1, RNU6-948P, UBE2E2-DT, ENSG00000280128, RNU6-774P, RN7SL147P, GHRLOS, IL16, TRBV7-9, CDKN1B, BIRC3, C12orf75-AS1, MIR514B, ENSG00000280050, ENSG00000273356, TLCD4, CRPPA-AS1, ENSG00000255182,
CFAP410, ENSG00000279248, RNU6-1188P, RHBDD3, PCDHB7, ENSG00000229254, AC004241.3, PRMT2, RAB3IP, COX19, ENSG00000227001, ENSG00000270762, SPECC1L, DCP1B, AC089999.1, ADPGK, VN1R71P, ENSG00000279472, RTP2, OR8U1, PKN2-AS1, LOC101930100, SNORA81, LINC02609, PCDHGB5,
ABRAXAS1, LOC402229, ENSG00000234259, OR2T6, ENSG00000225938, LNCTAM34A, SERPINB9, AL008733.1, SYNRG, FAM239C, DNASE1L2, AC008669.1, RPL34P5, LINC00358, CXCL13, ANXA8, OR11G2, CFL2, ENSG00000250726, ENSG00000279759, LRRC7, PUS1, MTCO3P12, LOC100420981, MRPL55,
ENSG00000254106, TMEM38B, ENSG00000275559, ENSG00000242088, PMP2, CFAP210, ENSG00000267827, ENSG00000235674, BANF2, SEPTIN5, AL031118.1, ENSG00000214455, ADAMTS9-AS1, TRAJ44, GRK1, ENSG00000248796, HLX-AS1, HMX3, ENSG00000253410, LINC00670, NRDE2, RNU6-570P, SART1, AC012409.4, IFIT2,
ENSG00000200708, RNU4-75P, MAPK10, FRRS1, ENSG00000229228, FNDC5, ANKRD30B, ENSG00000232855, ENSG00000257390, SDHAP3, MIR646, ENSG00000254091, LOC105369908, AC007993.2, NUDT9, SPINK14, SLC44A4, MIR3119-1, ENSG00000237864, TRIM59, AL035425.4, MTHFSD, TBCC, TMEM105, ENSG00000255300,
RNF180, LINC02379, FUT6, TOMM22P2, RPL7L1P1, ENSG00000242041, ENSG00000227436, CNOT10, NAPSB, TMEM176B, LAS1L, AC099524.1, PNRC2, ENSG00000277527, AC004241.2, OR8J2, CHRM1, BMP7, CSF2RB, ENSG00000233352, ENSG00000257966, MEOX1, ENSG00000130703, AC104350.1, ENSG00000270587,
ENSG00000270562, DEFB123, RNU6-193P, ENSG00000273637, LMLN, ENSG00000224807, MIR425, NGF-AS1, COLGALT2, TNK2, UGT3A2, ENSG00000237249, ENSG00000182347, ENSG00000271335, AGGF1P8, ENSG00000213839, RNU6-896P, AC073367.1, LOC124903667, IQSEC3P2, ENSG00000230673, BX284668.6, SNRPB2P1, CREB1, EIF4G1,
ENSG00000279005, SCX, RPS18P7, ADCY2, PIAS3, CDIPT, ENSG00000255819, ZNF786, ENSG00000272250, ASGR1, AC123912.4, NTF3, RN7SL4P, UBE3B, ENSG00000253669, ENSG00000267530, HNRNPA3, RRAS, CTH, TGM6, ENSG00000282980, RAD9A, LTB4R2, ENSG00000279971, LINC01500,
CDT1, ENSG00000270620, MOCS3, FTMT, RGS9, LOC340512, RNA5SP205, PMCHL2, IGHVIII-47-1, ENSG00000254066, ENSG00000280320, AC005837.4, RNU6-1335P, IRF2-DT, AC023790.2, GNL2, TARS2, MOXD1, MTND4LP26, ENSG00000228827, AC092681.3, RPL23AP72, ENSG00000230051, LINC00578, ENSG00000269721,
AC239802.2, ENSG00000260846, NUP98, AP003419.2, CTXND2, CSNK2A3, STAP1, AGRP, LINC01414, CFAP144P1, ENSG00000279441, HRC, DRC10, INTS5, ENSG00000273272, RACGAP1, POLR3G, PSMD4, PPP1R26P1, RRM2, AC110058.1, AL157882.1, LOC105375638, SYNE4, ENSG00000162685,
ATP2A2, ENSG00000224144, ZNF687, ENSG00000167774, ENHO, PAX3, HDAC11-AS1, LINC00160, MIR5583-2, LOC105374328, ENSG00000225650, CEBPB-AS1, AC079171.1, ENSG00000220076, ENSG00000261458, RHOF, SLC7A5, SMCR2, TMEM196, LINC00636, MRPS15, MIR941-3, ENSG00000242154, TEX264, ZP3RP,
PTS, CEP70, PCDHB8, KRTAP13-3, HUPCOS, POGLUT1, ODAD2, WDR6, BX470209.2, AC073333.1, LINC03065, MYOZ1, TMEM132D-AS2, LINC00326, MITD1, GALNT2, CDCP1, LINC01252, C2orf69P1, GLYATL3, TRBJ1-3, MIR7975, AC006042.4, MCUB, LOC124900196,
GDF9, AL352984.1, AC004147.5, TRMT1L, INCENP, ENSG00000230555, MPZ, LOC107986277, MTCYBP17, RNU6-1340P, ENSG00000264538, KRTAP5-8, ENSG00000237868, GCNT7, MIR7111, PRB2, KRT222, MIR3619, FAM86C1P, THAP12P3, MIR27A, AHCYP3, ENSG00000233437, ENSG00000238278, ADCK5,
KIF5B, TRIM38, MAL2, NLRX1, DTX3, RPL12P25, FUBP3, ENSG00000235669, IL3, AP2A2, ENSG00000263917, LOC105375977, LOC100421336, TRAV17, ESR1, POMC, ENSG00000233456, PCNX3, AC084757.4, LRRK2, LINC01339, ENSG00000250344, TSEN15, ENSG00000255669, ENSG00000220204,
TMEM198, INTS13, AL590648.2, ENSG00000237669, UBE2H, ECM1P1, LOC124902828, RN7SL77P, HSH2D, AC104051.1, LOC105376034, AC018878.1, NOAZFP, GRAMD2B, SENP1, RNU6-139P, CT55P2, AC027343.3, ENSG00000205534, ENSG00000280225, TINAGL1, ENSG00000235238, SPRED3, ENSG00000253630, GMDS,
ENSG00000263934, AL442638.1, ENSG00000277460, CEBPA, PRXL2AP1, EMSY-DT, AC060766.4, AL353803.5, AC005072.1, KAZALD1, ZNF580, AMT, ENSG00000256351, KRTAP5-10, ENSG00000250458, RN7SL81P, PSAT1, LOC105370635, RNU6-215P, ATP2B2, ZNF670-ZNF695, MIR4430, SF3B4, GSTM2, LOC100420423,
AC114814.1, DDX3Y, MMP28, ENSG00000241622, RN7SL202P, NFRKB, CADM3, TPO, OR5F2P, AC104662.2, RNF144A, AC016257.1, ENSG00000258566, API5, ZCCHC8, ENSG00000228683, AC079031.2, LOC105378066, ENSG00000258465, AC010632.1, CMIP, PYGM, AC068594.1, SNORA17A, TMEM187,
LINC02981, SPAAR, MTMR12, RNU6ATAC12P, ACER2, ENSG00000280282, JAM3, ENSG00000231234, AC084824.5, LOC124906142, ENSG00000267209, OR51F2, ENSG00000279212, ENSG00000250847, Z69733.1, LINC01011, ENSG00000281620, RNA5SP169, ARGLU1, ENSG00000230091, LINC00189, RNA5S12, ENSG00000237879, RNU6ATAC31P, KIAA0087,
ENSG00000279877, SPMAP2, RNU6-615P, IGHV3-6, TRAF3IP2, TAF5, OSBP2, UMAD1, MYL5, OTX2, VASP, LARP6, ENSG00000278885, ENSG00000262810, RAMP2, ENSG00000261431, RN7SKP213, ENSG00000278852, ENSG00000218834, HIKESHI, TRDV3, AC010883.1, SNORA72, NBPF11, ENSG00000205433,
USP34-DT, ENSG00000279605, IGIP, COL6A1, MIR5787, RN7SL69P, ENSG00000261427, MIR522, AC087477.3, RN7SL413P, KPNB1P1, HSPBP1, ENSG00000236969, DCBLD2, AC034226.1, RNU2-4P, IGSF9B, TM4SF19-AS1, ENSG00000219298, SLC43A3, RPL39, ENSG00000275280, DDX39B-AS1, ENSG00000260932, CDK18,
PYGB, ENSG00000215572, ENSG00000273189, ARHGAP20, PPP2R3A, MIR515-2, ZNF100, SNORA80E, ENSG00000279048, RPL21P16, ENSG00000274709, RNU6ATAC32P, AC082651.4, ENSG00000231739, ZSCAN9, LOC124901526, ENSG00000260540, ENSG00000273352, SLC38A1, PTPN23, SLC39A10, TRBV17, CHCHD7, LOC646870, ENSG00000251661,
AC025031.3, PPIP5K2, PVT1, MIR4325, ZNF410, OR8T1P, ENSG00000251463, SLC38A8, MS4A8, ENSG00000252870, TARM1, ANKRD36BP2, PSG4, AC096736.3, ENSG00000215589, SYT8, ENSG00000243664, JAGN1, MIR4786, PARVA, ENO1-AS1, ENSG00000267340, C12orf75, EEF1A1P23, ENSG00000241975,
RPL12P23, AL162591.2, GADL1, TMEM68, AP003465.2, COL8A1, RNA5SP27, AC010422.2, ENSG00000283149, LOC105372126, HS6ST3, ENSG00000232963, MIR3663, LOC284798, HOXC13, AC104123.1, PLCXD1, ENSG00000249031, EHBP1-AS1, MGLL, THRAP3P2, CCDC149, ENSG00000238061, LCE3E, LOC101927551,
AC007298.1, TOMM22, LINC00632, TNNI2, ENSG00000259440, EPG5, ENSG00000280444, ENSG00000235285, PELI3, LINC01132, SPRR1A, ENSG00000255899, TLCD3B, AL356364.1, ENSG00000281527, GALNT14, SLC16A12, LINC01254, RBMXL2, ENSG00000237268, MTND6P33, LOC124902333, EPHA1, ITPRID2, RN7SL357P,
DENND4A, RN7SKP152, ENSG00000271353, MGST3, ENSG00000261727, ENSG00000279698, RN7SKP29, MIR552, OR10Y1P, AP003168.2, CRY2, H3P13, KIF22, EML2-AS1, FAHD2A, RNA5SP231, AARS1P1, ENSG00000230098, NOG, ENSG00000215452, AC010186.3, LOC100506869, ZNF318, GPR161, OR4F13P,
DES, RNU6-297P, HRK, ENSG00000229442, LAP3, SLC12A4, LINC02898, ENSG00000258086, NUP160, LY6G5B, HINFP, CUTALP, AC099542.1, ENSG00000237042, ENSG00000258851, ENSG00000255000, ENSG00000254450, METRNL, RNU6-1136P, IGLV4-69, ENSG00000271277, SDHB, TMPRSS11F, AC113382.2, ENSG00000253318,
AC079584.1, ENSG00000274732, RN7SL431P, DHX57, RNU5A-7P, BICDL2, ENSG00000243584, TTLL6, RBM38, ENSG00000228050, CYB5D1, FBXO21, ENSG00000213522, PKLR, MIR4513, MIR7848, AC005162.2, SNORA13, ENSG00000250349, ENSG00000223495, ENSG00000260483, MRPS18A, VSIG2, LRRC46, PDCD6,
ZCRB1, ADM5, GNPTAB, ENSG00000152926, ENSG00000249320, SNORD58A, LINC02112, ENSG00000278404, RPL17P22, INGX, ENSG00000234946, BTNL9, MYO1D-DT, ABCA12, PHF8, PGAM3P, MIR605, MIR519A1, MIR153-2, ENSG00000218029, CBX3P10, MICOS10-DT, ENSG00000218772, AC012404.2, EP400P1,
ENSG00000216364, ENSG00000267874, AL353740.1, ENSG00000229948, OR51A2, SNX3, ENSG00000280321, ENSG00000241532, SNORD77B, LOC101927661, HEBP1, RBP2, RNU7-173P, CERS2, LINC00620, MYL6B-AS1, P2RY8, AL133343.1, ENSG00000243423, NODAL, CD83P1, ENSG00000264834, RNU6-740P, HLA-C, TXNRD1,
GJB5, AL359706.1, AC096631.1, CASTOR2, ISX, LINC02534, CTNNA1, AL355102.5, NUFIP1, AC009139.1, RXFP2, CLRN1, ENSG00000197912, ENSG00000228770, USP41P, MTHFD2, RNU6-344P, OBP2B, LOC124903092, GPC4, ENSG00000219582, OR10AK1P, RBMY2FP, PCGF2, ERVH48-1,
APOBEC3B, LINC00954, RNU6-932P, ENSG00000259457, ENSG00000264630, ENSG00000228366, CELF4, AC062004.1, KRTAP2-1, LINC01399, AP000879.2, ST13P15, CNNM1, SOX5-AS1, ENSG00000229703, FIBP, AC025280.1, MAPK3, C1GALT1C1, RNA5SP455, ENSG00000279475, LIMK1, SUGCT, KCNRG, PANK4,
WASHC2FP, GRIK1, ENSG00000250684, SHROOM4, CSTF1, MIR3659HG, POTEH, AL662791.1, ENSG00000248343, AC099329.1, AC008852.1, L3MBTL1, PWP1, HMGB1P31, ANXA1, ENSG00000280161, STUB1, MIR99A, ENSG00000223746, SNORA16A, LINC01098, ENSG00000267500, BLOC1S4, ENSG00000224594, ZNF25,
IGHV3-57, KCNK6, ENSG00000269737, ENSG00000273179, ENSG00000279378, ENSG00000267241, COL4A4, ENSG00000244255, SRP72, CHD1L, ENSG00000236717, GALNTL6, EFCAB6, ENSG00000243243, MIR3686, ENSG00000231648, CCDC106, MIR1915, ENSG00000267415, IRF8, DPH6, OR2S2, POLE, AMER1, GOLGA1

Factor: AR (androgen receptor)
